Term: epididymis (part 2 of 3)
Species: Sus scrofa
Database: TISSUES (Jensen lab), experiments channel; confidence from 1 to 5
Description: A system of ductules emerging posteriorly from the testis that holds sperm during maturation and that forms a tangled mass before uniting into a single coiled duct which is continuous with the vas deferens.
Identifier: BTO:0000408
Parent terms: is a internal male genital organ
Aspect: BrendaTissueOBO

Genes annotated directly: confidence 0, Array, continued:
GTF3A, FAM53C, BBS10, HEPHL1, PLEKHM3, CPT2, DLEU7, KLC4, LOC110255360, LPCAT2, RTF2, LOC100739499, DDX55, TDP2, RASSF1, SLC35A2, SELENOS, PAQR6, DNAAF8, SIPA1L2, CRLF3, WNT7A, SYTL5, JMY, KNDC1,
A0A5G2R9S5_PIG, PLXND1, TINAGL1, BHLHA9, MAGI2, WDR12, DENND4B, SSX2IP, ALDH1L1, PAEP, PTGFR, SLC35F2, CHDH, CYSRT1, GP2, DYNC1LI1, FLT3, ADA, STXBP5, ORC6, TASOR2, PROX1, LRRC38, MRPS25, GGPS1,
ZC3H12C, AURKB, CLCN5, MED24, PKDCC, RASD1, NTM, FAR2, DAGLB, MTFR2, PYCR2, TCTN3, DMTN, ZNF7, LAMC2, DNAJB3, PFKFB4, MUC1, ADRB1, FBLN7, WDR37, SCLT1, C12H17orf75, ZNF45, EDEM2,
PRKN, PDZK1IP1, SLC25A13, KCNK17, PTTG1, WEE2, PIMREG, POU2AF1, CAMKK1, ELL2, MRM3, SLC25A25, LOC100512174, TMC4, CXCL11, KIF26B, S100PBP, NCKIPSD, SLTM, CFP, CRTAC1, CLEC2B, RANBP3, DLGAP2, GALP,
SDCCAG8, NHSL3, PTRH2, IFT57, ADAT1, PSEN2, MAD2L1, CYP11A1, DARS2, PIGZ, PIGL, SELENOK, FGD5, F1S975_PIG, TLR6, SPEF2, GDAP1, COMMD6, FAM110B, MIR324, IFNA1, PLPP6, A0A287BQ31_PIG, MARVELD2, SLFNL1,
LOXL3, OSGEPL1, PLK3, ANKS3, ZBTB48, CIART, UNC5A, TMEM101, DVL1, ABCF2, DCBLD2, C15orf39, CCL17, PSMG4, HEATR6, STC2, CLTRN, F1S1S3_PIG, TFF2, TMEM204, P2RY1, PLEKHO1, CCDC15, USP11, P3H4,
CACNB3, ARID5A, UBE2J2, WNT1, ENTR1, STRIP2, HOXB7, PARD6G, KIF20B, STS-2, ARL4A, PDSS1, IL17RB, SSU72, METTL24, MPZL2, LOC100519473, PLEKHA2, CDCA7, HSD17B1, PNPLA2, ABHD6, CMKLR1, ABL2, PACSIN1,
PLA2G4A, KLHDC8A, ADAMTS12, PROM1, THAP9, MRPS27, STEAP4, FAM234B, PGAM2, RABGAP1L, SLC6A4, USP36, ISG20L2, TLL1, CERT1, MIR9-1, CDC40, UTP25, RALGPS2, UXT, ZNF451, ULK2, POLR1A, EPN3, CGNL1,
DMAC2L, SKAP1, PDIK1L, CFAP299, NUDT2, AARS2, EEF2KMT, DISP2, SNX18, LOC100520991, ART1, KLHL32, RPS27L, SEMA3G, SPTLC3, PTK7, POLR1F, COX10, TEC, SOAT1, FAM181B, DZIP3, LRP2, NDP, PPEF1,
CCBE1, UNC13D, PLEKHG3, GOT1, A0A287AX26_PIG, TRABD, RAD51, TCHHL1, PTCD3, MGME1, STRA6, RGSL1, LINGO1, RANBP6, FBXO5, LOC110255374, STARD8, SLC66A2, VPS18, BUB1B, TRUB2, LOC100153925, FZD3, CFL2, NTF4,
HYKK, LOC100154959, LOC100512926, BUD31, IL10RA, LOC110258722, SP6, FDXR, FAABTP, LITAF, NLE1, NUB1, TST, IPO8, SPTY2D1, DUSP13B, CXorf38, E2F3, SCAMP5, LOC100154042, GANC, SCRN1, KCTD1, SASH3, RUBCNL,
HS6ST3, TRMT13, RHBDD3, TTC9B, A0A5G2QG23_PIG, ZNF274, LOC100521877, LRRTM3, LOC100513362, ABHD5, ANXA9, MIR98, SAG, WDR91, ARL9, SPINT1, SCRT1, FARP2, CDC20, IQSEC3, TBC1D17, LRRK2, ssc-miR-2366, LOC100626318, NTN5,
RAB4A, RBM23, GDAP1L1, EIF2AK3, HES6, COL8A1, GMNN, KIAA1328, MIR551A, F1RXJ3_PIG, PPP6R2, NOAZFP, MEGF8, PDIA2, PHTF1, CXCL10, MAGEL2, CRLS1, NKX6-1, CHM, LOC110259162, SKA3, PDRG1, ODF2L, LRRC24,
APIP, TXNDC17, PPME1, CORO1A, TESK2, GNG14, GPR19, ABCB9, MKRN2, SMPD2, PLCXD3, LRCH2, CCN5, ADGRF1, KMT2D, GPT, CDH16, IGSF9B, ABCC1, NMRAL1, GLMN, SLAIN1, ANKRD42, ATP4B, TAF8,
LOC100621521, SBSPON, DAP3, EXOSC2, SORD, LIMK1, MNX1, AGAP2, QRFP, EMILIN1, EFL1, LOC100155759, TRAFD1, SIGLEC5, LRRFIP2, DOCK4, NUDT5, MCRIP2, TINF2, PMM1, NAGLU, ADCY9, OASL, PTPRZ1, OSBP2,
TMUB2, USP45, RHBDD1, FAM78A, PRKCH, SGPP2, CMTM5, NRIP3, RRH, MAGOHB, CEP131, PTCRA, NAGPA, KCNE4, OSBPL10, TOR1AIP2, CHPF, PHYHIP, PLAG1, MAP2, GPATCH1, LOC100522263, RINT1, INF2, CLSPN,
KCNE1, TANGO2, HACL1, REEP6, ATG16L1, SPRTN, CUX1, COL16A1, DIPK1A, HMCES, MRPL12, LCN8, HMGB2, HENMT1, MCUB, NXPE3, PRXL2B, DHRS13, PRR19, UPK1B, ACAT1, COP1, AK2, KIAA1143, MEIS2,
CPLANE2, SDF2L1, GCLC, VMA22, SPICE1, STRIP1, RASEF, RBKS, FGFR3, ATP6V1B1, PSMD6, DMXL1, ssc-miR-28-5p, DENND2B, GK5, NDUFA10, KPTN, ATOSB, SYNGR3, C2orf73, PIP4K2C, LIN7B, ATR, CDK2, GATA6,
CDH12, PKD1, DUSP10, TBX19, DCLRE1A, LIF, DTX3, ATG4C, WFDC3, NCAPH2, LYRM1, CLDN17, C5orf34, RPTOR, LRP11, ASL, FXYD3, INTS7, MKRN1, PRKAG3, H2AC1, MCM9, TLR9, EMC8, EZH1,
FOXI2, CLIC2, PCLO, PIGQ, LOC100154323, HCRT, PNPLA8, CCDC59, TMEM234, URB2, SCN2B, TEFM, TCF23, KCNB1, GAA, TSPAN6, A0A5G2QGQ9_PIG, I3LM43_PIG, MEDAG, GEMIN5

Genes annotated directly: confidence 1, Array (4388):
A0A286ZHX0_PIG, A0A286ZS34_PIG, A0A287ATV8_PIG, A0A287AW63_PIG, A0A287B5Q2_PIG, A0A287B6P1_PIG, A0A5G2QCF0_PIG, A0A5G2QDW9_PIG, A0A5G2QED1_PIG, A0A5G2QQM5_PIG, A0A5G2R0P8_PIG, A0A5G2RBJ3_PIG, A0A5G2RNA6_PIG, AAGAB, AAK1, AAMP, AAR2, AARS1, AASDH, ABAT, ABCA5, ABCA6, ABCA9, ABCB10, ABCB8,
ABCC3, ABCC5, ABCC9, ABCE1, ABCF1, ABCF3, ABHD11, ABHD12, ABHD13, ABHD14A, ABHD4, ABI1, ABI2, ABI3BP, ABL1, ABR, ABRAXAS2, ACAA2, ACACA, ACAD11, ACADSB, ACADVL, ACAT2, ACBD3, ACBD5,
ACER3, ACIN1, ACKR3, ACO1, ACO2, ACOT13, ACOT6, ACOX2, ACOX3, ACP1, ACP2, ACP5, ACP6, ACSF2, ACSL1, ACSL4, ACSS1, ACSS3, ACTC1, ACTL6A, ACTR3B, ACTR8, ACVR1, ACVR1B, ACVR2A,
ACVR2B, ADAM10, ADAM12, ADAM19, ADAM22, ADAM9, ADAMTS10, ADAMTS13, ADAMTS15, ADAMTS16, ADAMTS2, ADAMTS5, ADAMTS6, ADAMTS9, ADAMTSL1, ADAMTSL3, ADAMTSL4, ADAR, ADCK5, ADCY2, ADCY6, ADCYAP1R1, ADD1, ADGB, ADGRA3,
ADGRB2, ADGRD1, ADGRE5, ADGRG2, ADGRG6, ADGRL1, ADGRL2, ADGRL3, ADGRL4, ADH5, ADIPOR2, ADK, ADNP2, ADO, ADPGK, ADPRM, ADSL, AEBP1, AEBP2, AFDN, AFG2A, AFTPH, AGA, AGAP1, AGER,
AGFG1, AGK, AGL, AGO1, AGO2, AGO4, AGPAT2, AGPAT3, AGPAT4, AGPAT5, AGTR1, AGTR2, AGTRAP, AHCTF1, AHCY, AHCYL1, AHI1, AHNAK2, AHR, AIF1, AIFM2, AIG1, AKAP10, AKAP11, AKAP12,
AKAP17B, AKAP9, AKIRIN1, AKR7A2, AKT1S1, AKT3, AKTIP, ALAS1, ALCAM, ALDH18A1, ALDH1A1, ALDH1A2, ALDH1A3, ALDH1L2, ALDH2, ALDH3A2, ALDH4A1, ALDH6A1, ALDH9A1, ALG10, ALG13, ALG2, ALG3, ALG5, ALG6,
ALG8, ALKBH5, ALKBH6, ALMS1, ALOX5, ALOX5AP, ALPK1, ALPL, ALS2, AMD1, AMFR, AMIGO1, AMIGO2, AMT, AMZ2, ANAPC1, ANAPC10, ANAPC13, ANAPC15, ANAPC2, ANAPC4, ANAPC5, ANAPC7, ANGEL1, ANGPTL1,
ANGPTL2, ANK2, ANK3, ANKFY1, ANKH, ANKRD10, ANKRD12, ANKRD13A, ANKRD13C, ANKRD16, ANKRD27, ANKRD28, ANKRD34C, ANKRD40, ANKRD44, ANKRD46, ANKRD49, ANKRD50, ANKRD52, ANKS1A, ANO10, ANO6, ANOS1-2, ANP32A, ANTKMT,
ANXA1, ANXA7, AOPEP, AP1B1, AP1G1, AP2A1, AP2B1, AP2M1, AP3M2, AP3S2, AP5S1, AP5Z1, APAF1, APBB2, APCDD1L, APEH, APLF, APLP1, APMAP, APOA1, APOA4, APOBEC3B, APOD, APOE, APPBP2,
AQP5, AQP9, AR, ARAF, AREL1, ARF3, ARF5, ARFGEF1, ARFGEF2, ARFGEF3, ARFIP1, ARG2, ARGLU1, ARHGAP12, ARHGAP17, ARHGAP21, ARHGAP24, ARHGAP28, ARHGAP29, ARHGAP31, ARHGAP32, ARHGAP39, ARHGAP42, ARHGAP6, ARHGDIB,
ARHGEF12, ARHGEF17, ARHGEF2, ARHGEF25, ARHGEF26, ARHGEF3, ARHGEF40, ARHGEF6, ARID1A, ARID1B, ARID4B, ARID5B, ARIH2, ARL1, ARL15, ARL2, ARL2BP, ARL6, ARL8B, ARMC1, ARMC9, ARMCX2, ARMCX3, ARMH3, ARNT,
ARPC3, ARPC5L, ARPIN, ARSB, ARSL, ART4, ASAH1, ASAP1, ASAP2, ASAP3, ASB1, ASB3, ASB6, ASB7, ASCC1, ASCC2, ASCC3, ASH1L, ASH2L, ASIC1, ASPA, ASPDH, ASPH, ASPN, ASPNAT,
ASTE1, ASXL1, ASXL2, ATAD1, ATAD2, ATAD2B, ATE1, ATF2, ATF3, ATF7, ATG13, ATG2B, ATG3, ATG5, ATG7, ATG9A, ATIC, ATL2, ATL3, ATN1, ATOSA, ATP10B, ATP10D, ATP11C, ATP13A3,
ATP1A4, ATP1B1, ATP1B3, ATP23, ATP2A3, ATP2B3, ATP2B4, ATP2C1, ATP5F1E, ATP5MC3, ATP5MF, ATP5MK, ATP5PO, ATP6AP2, ATP6V0A2, ATP6V0A4, ATP6V0D1, ATP6V1A, ATP6V1B2, ATP6V1E1, ATP6V1F, ATP6V1G2, ATP7A, ATP8B1, ATP8B2,
ATP9B, ATPAF2, ATRN, ATXN1L, ATXN3, ATXN7, ATXN7L1, ATXN7L3, AUH, AUP1, AURKA, AVEN, AXIN2, AZI2, AZIN2, B3GALNT2, B3GLCT, B4GALNT1, B4GALT3, B4GALT5, B4GAT1, BABAM1, BABAM2, BACC1, BACE1,
BACE2, BACH1, BACH2, BAG2, BAG3, BAG5, BAIAP2, BAIAP2L2, BASP1, BAX, BAZ1B, BAZ2A, BBC3, BBLN, BBS4, BCAP31, BCAS1, BCAS3, BCAT2, BCKDK, BCL11B, BCL2L1, BCL2L11, BCL2L13, BCL6,
BCL9, BCL9L, BCLAF3, BCR, BDH2, BDP1, BECN1, BEX1, BEX3, BFAR, BHLHE41, BICRAL, BID, BLNK, BLOC1S1, BLOC1S2, BLTP1, BLTP3A, BLZF1, BMI1, BMP1, BMP2K, BMP4, BMP6, BMP7,
BMS1, BNC2, BNIP1, BNIP2, BNIP3, BOC, BOD1, BOD1L1, BOLA3, BPHL, BPI, BPNT1, BRCA1, BRD10, BRD3, BRD4, BRD7, BRI3BP, BRIX1, BROX, BRPF1, BSCL2, BSDC1, BST1, BTAF1,
BTBD1, BTBD3, BTBD9, BTD, BTG3, BTRC, BUD13, BUD23, BYSL, C11orf52, C12orf29, C12orf4, C14H12orf43, C16orf58, C16orf72, C18orf25, C1GALT1, C1orf112, C1orf198, C1orf21, C1orf74, C1QA, C1QC, C1QL4, C1QTNF1,
C1QTNF2, C1QTNF7, C2, C20orf194, C20orf27, C2CD2, C2CD5, C2orf76, C3, C5orf15, C5orf24, C6H19orf33, C6orf62, C6orf89, C7, C7orf25, C8orf37, C8orf82, C9, C9orf72, CA11, CA9, CAB39, CAB39L, CABCOCO1,
CABIN1, CABLES1, CACNA1D, CACNA2D1, CACNB2, CACNG4, CACNG8, CADPS2, CALCOCO1, CALCOCO2, CALCRL, CAMK2D, CAMK2G, CAMK2N1, CAMKK2, CAND1, CAP2, CAPN15, CAPN5, CAPN6, CAPN7, CAPZA1, CAPZA2, CARF, CARHSP1,
CARM1, CARMIL1, CARNMT1, CASC3, CASD1, CASK, CASP3, CASP8AP2, CASTOR1, CATSPER2, CAV2, CAVIN2, CBFA2T2, CBL, CBR4, CBX5, CC2D2A, CCDC127, CCDC14, CCDC149, CCDC170, CCDC190, CCDC39, CCDC43, CCDC47,
CCDC50, CCDC71, CCDC71L, CCDC82, CCDC88C, CCDC90B, CCDC93, CCDC97, CCHCR1, CCL19, CCL21, CCL24, CCL5, CCN2, CCN3, CCNB1, CCNC, CCNDBP1, CCNG2, CCNH, CCNK, CCNL2, CCNT1, CCPG1, CCRL2,
CCT2, CCT4, CCT5, CCT6A, CCT7, CCT8, CD109, CD1D, CD2, CD276, CD2AP, CD302, CD34, CD37, CD3D, CD4, CD53, CD58, CD63, CD68, CD79A, CD83, CD84, CD86, CD9,
CD99L2, CDAN1, CDC25B, CDC26, CDC27, CDC42BPA, CDC42BPB, CDC42EP4, CDC42SE1, CDC5L, CDC7, CDC73, CDCA7L, CDCP1, CDH11, CDH13, CDH22, CDK10, CDK12, CDK13, CDK14, CDK16, CDK18, CDK19, CDK20,
CDK2AP1, CDK5RAP2, CDK5RAP3, CDK6, CDK7, CDK8, CDK9, CDKL5, CDKN2A, CDKN2AIP, CDKN2B, CDKN2C, CDS1, CDYL, CEBPD, CEBPG, CELF2, CELSR1, CENPC, CENPI, CENPK, CENPM, CENPV, CENPW, CEP164,
CEP192, CEP20, CEP295, CEP350, CEP41, CEP43, CEP68, CEP85, CEP89, CEP95, CERS2, CERS5, CES1, CES3, CFAP70, CFAP97, CFB, CFLAR, CFTR, CH25H, CHCHD2, CHCHD3, CHD2, CHD4, CHD6,
CHD8, CHGA, CHI3L1, CHIC1, CHIC2, CHMP2A, CHMP2B, CHMP3, CHMP4B, CHMP5, CHN2, CHODL, CHORDC1, CHPT1, CHST10, CHST15, CHST2, CHST3, CHSY1, CHUK, CHURC1, CIAO1, CIAO2B, CIB1, CIB2,
CIBAR1, CIC, CILK1, CINP, CITED1, CIZ1, CKB, CLASP2, CLC, CLCF1, CLCN6, CLDN1, CLDN11, CLDN3, CLDN4, CLDN5, CLDN6, CLDN7, CLDN8, CLEC16A, CLEC2D, CLEC3B, CLIP1, CLIP3, CLIP4,
CLK1, CLK2, CLMN, CLMP, CLN6, CLNS1A, CLOCK, CLPB, CLPTM1, CLPTM1L, CLPX, CLUH, CMAS, CMBL, CMIP, CMTM6, CMTR1, CNDP2, CNIH1, CNKSR3, CNNM2, CNNM3, CNOT11, CNOT2, CNOT3,
CNOT4, CNOT7, CNOT8, CNOT9, CNPPD1, CNPY2, CNRIP1, CNTF, CNTLN, CNTN4, COA4, COBLL1, COG1, COG2, COG4, COG5, COG6, COG7, COG8, COL11A2, COL12A1, COL18A1, COL21A1, COL22A1, COL2A1,
COL4A2, COL4A4, COL4A5, COL4A6, COMMD1, COMMD2, COMMD4, COMT, COPB2, COPS2, COPS4, COPS5, COPS7A, COPS8, COPS9, COQ10B, COQ2, COQ4, COQ5, COQ6, COQ9, CORO1C, CORO2B, COX15, COX17,
COX5B, COX6B1, COX7A1, COX7A2, COX7C, CP, CPD, CPEB2, CPEB3, CPEB4, CPLANE1, CPLX1, CPPED1, CPSF3, CPSF4, CPSF6, CPT1B, CPXM1, CPXM2, CRABP2, CRACD, CRADD, CRAMP1, CRAT, CRBN,
CREB1, CREB3, CREB3L2, CREB5, CREBBP, CREBRF, CREBZF, CREM, CRHR1, CRIM1, CRISPLD2, CRKL, CROT, CRYBB3, CRYBG1, CRYGN, CRYL1, CRYZ, CRYZL1, CSDC2, CSF1, CSF2RB, CSF3R, CSGALNACT2, CSNK1G1,
CSNK2A2, CSPG4, CSPP1, CSRP2, CSTF1, CSTF2T, CSTF3, CTBP2, CTDNEP1, CTDSP2, CTF1, CTIF, CTNNBL1, CTNS, CTPS2, CTRC, CTSA, CTSO, CTSS, CTSV, CTSZ, CTTNBP2, CTTNBP2NL, CUEDC2, CUL2,
CUL7, CUTA, CUX2, CWC25, CWF19L1, CWF19L2, CXADR, CXCL16, CXCR4, CXXC1, CYB561, CYB5A, CYB5R3, CYBB, CYC1, CYFIP2, CYGB, CYLD, CYP2A19, CYP2B6B, CYP2D6, CYP39A1, CYP4V2, CYP7B1, CYRIA,
CYRIB, CYTH1, CYTH2, CYTH4, CZIB, DAAM1, DAB1, DAB2IP, DACH1, DACT1, DACT2, DAG1, DAGLA, DALRD3, DARS1, DAZAP1, DBT, DCAF1, DCAF12, DCAF17, DCAF6, DCAF8, DCAKD, DCDC2, DCHS1,
DCP1B, DCT, DCTD, DCTN1, DCTN2, DCTN5, DCTPP1, DCUN1D3, DCUN1D5, DDHD1, DDHD2, DDIT3, DDX1, DDX10, DDX18, DDX21, DDX28, DDX3X, DDX42, DDX50, DDX52, DDX54, DECR1, DECR2, DEF8,
DEFB110, DEFB115, DEFB134, DEK, DELE1, DENND10, DENND1A, DENND1B, DENND2D, DENND4A, DENND4C, DENND5A, DENND6A, DEPDC5, DERL1, DERL3, DESI1, DESI2, DET1, DFFA, DGCR8, DGKA, DGKD, DGKH, DGKQ,
DGUOK, DHCR7, DHDDS, DHFR, DHRS7, DHTKD1, DHX15, DHX16, DHX32, DHX35, DHX37, DHX57, DIABLO, DIAPH2, DICER1, DIO2, DIP2C, DIPK1B, DIPK2A, DIS3L2, DISP1, DIXDC1, DKK2, DLAT, DLC1,
DLD, DLG1, DLGAP4, DLL1, DLST, DMPK, DMTF1, DNAH10, DNAJA1, DNAJA4, DNAJB11, DNAJB12, DNAJB2, DNAJB5, DNAJB9, DNAJC1, DNAJC13, DNAJC14, DNASE1L1, DNMBP, DNMT3B, DNTTIP2, DOC2A, DOCK1, DOCK7,
DOCK8, DOCK9, DOK1, DOK5, DONSON, DOP1A, DOP1B, DPAGT1, DPCD, DPEP1, DPH5, DPP10, DPP6, DPP8, DPP9, DPY19L3, DPYD, DR1, DRAM2, DRG1, DSG2, DSP, DSPP, DST, DTL,
DTNBP1, DTWD1, DUSP11, DUSP12, DUSP16, DUSP18, DUSP5, DXO, DYNC1I2, DYNC2H1, DYNLT3, DYRK1B, DZIP1, E2F4, E2F5, EAPP, EBAG9, EBF2, EBF3, EBP, ECE1, ECH1, ECHDC1, ECHDC2, ECHS1,
ECI2, ECM1, ECPAS, EDC3, EDC4, EDDM3B, EDEM3, EDNRB, EDRF1, EEF1AKMT3, EEF1D, EEF2, EEF2K, EEFSEC, EEIG2, EFCAB14, EFEMP1, EFHD1, EFNA1, EFNA4, EFNB2, EFR3A, EFR3B, EFTUD2, EGF,
EGFL8, EGFLAM, EGLN1, EGLN3, EHBP1, EHD1, EHD4, EHF, EHHADH, EHMT2, EID1, EIF1AD, EIF1AY, EIF1B, EIF2AK2, EIF2B1, EIF2B2, EIF2B5, EIF2D, EIF2S1, EIF3A, EIF3D, EIF3I, EIF3J, EIF3M,
EIF4A3, EIF4E, EIF4E2, EIF4E3, EIF4EBP1, EIF4ENIF1, EIF5B, ELF1, ELF2, ELF3, ELMO2, ELOA, ELOB, ELP1, ELP2, ELP3, EMC1, EMC10, EMC2, EMC3, EMCN, EMG1, EML4, EMSY, EN2,
ENAH, ENDOD1, ENG, ENHO, ENO1, ENOPH1, ENOSF1, ENPP2, ENPP4, ENPP5, ENSA, ENTPD4, ENTPD5, ENTPD6, ENTREP1, ENTREP3, EP300, EP400, EPB41, EPB41L1, EPB41L2, EPB41L3, EPC1, EPC2, EPDR1,
EPG5, EPHA4, EPHA7, EPHB2, EPHB3, EPHB4, EPHX2, EPS15, EPS8, ERAL1, ERBB2, ERBB4, ERC1, ERCC6L2, ERCC8, ERG, ERGIC1, ERGIC3, ERH, ERI2, ERI3, ERLEC1, ERLIN2, ERMP1, ERO1A,
ERP29, ESCO1, ESF1, ESRP1, ESS2, ESYT1, ESYT2, ETFA, ETFB, ETFDH, ETS1, ETS2, EVI2B, EXD2, EXD3, EXO5, EXOC5, EXOC6B, EXOC7, EXOSC1, EXOSC10, EXOSC4, EXOSC6, EXOSC8, EXOSC9,
EXPH5, EXT1, EXTL3, EYA3, EZR, F1RHI4_PIG, F1RIK6_PIG, F1RJS7_PIG, F1RW79_PIG, F1RXG7_PIG, F1SCQ0_PIG, F1SDC8_PIG, F1SF13_PIG, F1STV2_PIG, F8, F8A1, FADS6, FAF1, FAH, FAIM2, FAM102A, FAM114A1, FAM114A2, FAM120A, FAM120B,
FAM120C, FAM135A, FAM13A, FAM13C, FAM149A, FAM168A, FAM169A, FAM171A1, FAM171A2, FAM174B, FAM199X, FAM204A, FAM20B, FAM234A, FAM3B, FAM3C, FAM53B, FAM76A, FAM81A, FAM8A1, FANK1, FAR1, FARP1, FARSB, FASTKD4,
FAT3, FAXC, FAXDC2, FBH1, FBLN2, FBLN5, FBRSL1, FBXL19, FBXL3, FBXL4, FBXL5, FBXO11, FBXO17, FBXO28, FBXO3, FBXO30, FBXO33, FBXO42, FBXO6, FBXO8, FBXO9, FBXW11, FBXW4, FBXW5, FCER1G,
FCF1, FCGR2B, FCHO2, FCHSD2, FCN1, FCN2, FGD1, FGD3, FGD4, FGD6, FGF10, FGF14, FGF2, FGFR1, FGFR1OP2, FGR, FH, FHL2, FHL3, FHOD3, FICD, FIP1L1, FIS1, FITM2, FKBP14,
FKBP15, FKBP3, FKBP4, FKBP5, FKBP7, FLNC, FLRT2, FLRT3, FLT1, FLVCR1, FMNL2, FMR1, FNBP1, FNBP1L, FNDC1, FNDC3A, FNDC4, FOS, FOXE3, FOXJ1, FOXJ3, FOXN2, FOXN4, FOXO1, FOXO4,
FOXP3, FOXP4, FPGS, FREM2, FRMD4A, FRMD4B, FRRS1, FRY, FRZB, FSCN1, FUCA1, FUCA2, FUNDC1, FUNDC2, FURIN, FUT8, FXR1, FXYD5, FXYD7, FYRD1, FYTTD1, FZD10, FZD4, FZD5, FZD6,
FZD7, G6PC3, GAB2, GABARAPL2, GAK, GAL3ST1, GALK1, GALK2, GALM, GALNS, GALNT1, GALNT10, GALNT11, GALNT2, GALNT7, GALR3, GALT, GAMT, GAP43, GAPVD1, GARRE1, GARS1, GART, GAS2L3, GAS6,
GAS7, GASK1A, GATA2, GATC, GATM, GBA2, GBF1, GCN1, GDAP2, GFPT1, GFRA1, GFUS, GGA1, GGA2, GGACT, GGCX, GGH, GGT1, GGT5, GGT7, GGTA1, GHITM, GHRHR, GHSR, GID8,
GIGYF1, GINM1, GIT1, GIT2, GJB1, GK, GLCCI1, GLCE, GLI1, GLIPR1, GLIPR2, GLIS2, GLMP, GLO1, GLRX3, GLRX5, GLS, GLT8D2, GLUD1, GLYCTK, GLYR1, GM2A, GMCL1, GMDS, GMPPA,
GMPR2, GNA12, GNAI1, GNAI3, GNAZ, GNB2, GNB5, GNL2, GNL3L, GNPTAB, GNPTG, GOLGA1, GOLGA3, GOLGA4, GOLIM4, GOLM1, GOLM2, GOLT1B, GOPC, GORASP1, GORASP2, GOSR2, GP1BB, GPAA1, GPAM,
GPANK1, GPATCH2, GPATCH2L, GPBP1, GPBP1L1, GPC1, GPC3, GPC4, GPC6, GPCPD1, GPER1, GPHN, GPR107, GPR108, GPR137B, GPR180, GPR75, GPRASP3, GPRC5B, GPRC5C, GPS2, GPX6, GPX8, GRAMD1A, GRAMD1B,
GRAMD1C, GRB2, GREB1L, GRHL2, GRIFIN, GRIN2C, GRK3, GRSF1, GSG1L, GSK3A, GSPT1, GSS, GSTA1, GSTCD, GSTK1, GSTO1, GTF2A1, GTF2B, GTF2E2, GTF2I, GTF2IRD1, GTF3C3, GTF3C4, GTF3C5, GTF3C6,
GTPBP1, GTPBP10, GTPBP2, GTPBP4, GUCA2B, GUCD1, GUCY1A1, GUCY1B1, GULP1, GUSB, GXYLT2, GYPC, GYS1, HACE1, HADHA, HADHB, HAMP, HAND2, HAS1, HAUS6, HBS1L, HCCS, HCFC1R1, HCFC2, HCN3,
HDAC2, HDAC4, HDAC5, HDAC6, HDAC7, HDAC9, HDDC3, HDGF, HDGFL3, HDHD2, HEATR1, HEATR5A, HEATR5B, HEBP1, HEBP2, HECTD1, HECTD3, HELB, HELLS, HELZ, HEMK1, HERC1, HERC2, HERC4, HES7,
HEXA, HEXD, HEXIM1, HGSNAT, HHAT, HHEX, HIBADH, HIC2, HIF1AN, HIGD1A, HIGD2A, HINT1, HIP1, HIP1R, HIPK4, HIRA, HIVEP2, HK1, HLCS, HLTF, HM13, HMG20A, HMGB1, HMGCS1, HMGN3,
HMGXB4, HMOX1, HNF4A, HNRNPA2B1, HNRNPAB, HNRNPD, HNRNPH3, HNRNPLL, HOMER2, HOOK3, HOPX, HOXA2, HOXA3, HOXA4, HOXA7, HOXA9, HOXB2, HOXB4, HOXB6, HOXB8, HOXD3, HOXD8, HP, HP1BP3, HPGD,
HPN, HPS1, HPS3, HPSE, HR, HRH4, HS1BP3, HS2ST1, HS6ST1, HSD11B1L, HSD17B10, HSD17B12, HSDL2, HSF2BP, HSF4, HSPA12A, HSPA13, HSPA14, HSPB8, HSPE1, HSPG2, HSPH1, HTRA3, HUS1, HVCN1,
HYCC1, HYCC2, HYI, HYOU1, HYPK, I3L9Z6_PIG, I3LAX9_PIG, I3LKY7_PIG, I3LLG5_PIG, IAH1, IARS1, IARS2, IBTK, ICA1L, ICE1, ICE2, ICMT, ID2, ID4, IDE, IDH3A, IDH3B, IDH3G, IDS, IER3IP1,
IFI44, IFIT2, IFRD1, IFT122, IFT172, IFT22, IFT43, IFT46, IFT52, IFT88, IGF2BP2, IGF2R, IGFBP2, IGFBP4, IGFBP6, IGSF1, IGSF10, IGSF3, IGSF9, IKBIP, IKBKE, IKZF2, IKZF4, IKZF5, IL13RA1,
IL17B, IL17D, IL17F, IL17RA, IL17RD, IL4R, ILDR1, ILKAP, IMMT, IMP4, ING2, ING3, ING4, INHA, INO80, INO80D, INPP4A, INPP4B, INPP5A, INPP5B, INPP5J, INPP5K, INPPL1, INSIG1, INTS12,
INTS14, INTS3, INTS6, INTS8, INTS9, INVS, IP6K1, IPO11, IPO13, IPO9, IQCE, IQSEC1, IRAG1, IRAK1, IRAK2, IRAK3, IRAK4, IREB2, IRF2, IRF3, IRF6, IRF9, IRS1, IRX3, ISG15,
ISLR, ISM1, ITGA1, ITGA10, ITGA3, ITGA5, ITGA9, ITGAV, ITGB1BP1, ITGB2, ITGB5, ITGB6, ITGBL1, ITIH5, ITPK1, ITPR3, ITPRIP, ITSN1, ITSN2, IVD, IVNS1ABP, JADE2, JADE3, JAG1, JAG2,
JAM3, JARID2, JCAD, JCHAIN, JMJD8, JPH4, JPT1, JTB, JUP, K7GKB8_PIG, K7GNK3_PIG, K7GSB8_PIG, KALRN, KANK4, KANSL1, KANSL2, KANSL3, KAT14, KAT6A, KAT6B, KAT7, KAT8, KATNA1, KATNAL1, KATNB1,
KATNIP, KCMF1, KCNC2, KCNC3, KCND2, KCND3, KCNE5, KCNIP1, KCNIP2, KCNJ16, KCNJ2, KCNJ8, KCNK1, KCNMA1, KCNMB1, KCNN3, KCNN4, KCNQ5, KCP, KCTD10, KCTD12, KCTD2, KCTD20, KCTD3, KCTD5,
KCTD9, KDELR1, KDM1A, KDM2A, KDM4A, KDM5A, KDM5B, KDM5C, KDM6A, KDR, KHDC4, KIAA1549, KIAA1671, KIAA2013, KIF13B, KIF16B, KIF1B, KIF21B, KIF27, KIF2A, KIF5B, KIF7, KIFAP3, KIFBP, KIRREL1,
KIT, KITLG, KIZ, KLF12, KLF13, KLF3, KLF4, KLF5, KLF7, KLF9, KLHDC10, KLHDC2, KLHL13, KLHL14, KLHL18, KLHL24, KLHL28, KLHL42, KLHL5, KLHL9, KMO, KMT2C, KPNA3, KRAS, KREMEN1,
KRT10, KRT18, KRTCAP3, KSR1, KTI12, KTN1, KYAT3, KYNU, LACC1, LAMA2-2, LAMA4, LAMB1, LAMB2, LAMC3, LAMP1, LAMTOR1, LAMTOR3, LAMTOR4, LANCL2, LARP4, LARP4B, LAS1L, LATS1, LBP, LCN12,
LCN2, LCP1, LDAH, LDB1, LDB2, LDLRAP1, LEF1, LEMD3, LEPROT, LGALS1, LGALS3, LGALS7, LGI1, LHB-2, LHFPL4, LHPP, LIAS, LIG3, LIMCH1, LIMD1, LIMK2, LIMS1, LIMS2, LIN7C, LIPA,
LMAN1, LMBR1, LMF1, LMF2, LMNA, LMNB2, LMO3, LMO7, LOC100152536, LOC100152940, LOC100153094, LOC100153205, LOC100153468, LOC100153598, LOC100154128, LOC100154179, LOC100156664, LOC100157018, LOC100511937, LOC100512195, LOC100513346, LOC100513517, LOC100514282, LOC100514909, LOC100515534,
LOC100515643, LOC100515837, LOC100517129, LOC100518170, LOC100520329, LOC100520992, LOC100521688, LOC100522225, LOC100522569, LOC100522887, LOC100523079, LOC100523244, LOC100524144, LOC100524431, LOC100524855, LOC100524873, LOC100525318, LOC100525350, LOC100622590, LOC100622780, LOC100623255, LOC100624086, LOC100624136, LOC100624149, LOC100624152,
LOC100624329, LOC100625810, LOC100736566, LOC100737265, LOC100738642, LOC100739490, LOC102159861, LOC102161654, LOC102162486, LOC102164547, LOC102165849, LOC102166678, LOC102167001, LOC106504189, LOC110255172, LOC110255204, LOC110255326, LOC110257159, LOC110257935, LOC110258620, LOC110259080, LOC641352, LONP2, LONRF3, LPAR3,
LPGAT1, LPIN1, LPIN3, LPP, LRATD1, LRATD2, LRBA, LRCH1, LRCH3, LRCH4, LRIG1, LRIG2, LRIG3, LRP10, LRP6, LRPPRC, LRR1, LRRC1, LRRC20, LRRC27, LRRC40, LRRC41, LRRC45, LRRC47, LRRC57,
LRRC58, LRRC8A, LRRCC1, LRRFIP1, LRRIQ4, LRRK1, LRRN4, LSAMP, LSG1, LSM1, LSM14A, LSM2, LSM3, LSM6, LSMEM2, LTA, LTBP2, LTBR, LTN1, LUC7L, LUC7L3, LUZP1, LXN, LYPLA1, LYST,
LYVE1, LYZL6, LZIC, LZTFL1, LZTR1, LZTS1, LZTS2, M6PR, MACC1, MACROH2A2, MAD2L1BP, MADCAM1, MADD, MAGEB18, MAGI3, MAK16, MALT1, MAML2, MAML3, MAMLD1, MAN1A2, MAN1C1, MAN2A2, MANBAL, MANEA,
MANF, MAP1B, MAP1LC3A, MAP1LC3B, MAP2K4, MAP3K1, MAP3K12, MAP3K13, MAP3K2, MAP3K21, MAP3K3, MAP3K7, MAP3K9, MAP4K3, MAP4K4, MAPK10, MAPK14, MAPK4, MAPK6, MAPK8, MAPKAPK2, MAPKAPK3, MAPKAPK5, MAPKBP1, MARCHF5,
MARCHF6, MARCKS, MARF1, MARK1, MARVELD3, MAT2B, MATN2, MATN4, MAU2, MAVS, MAZ, MBD2, MBD5, MBIP, MBNL2, MBNL3, MBOAT2, MBOAT7, MBP, MBTD1, MBTPS1, MBTPS2, MCAM, MCAT, MCCC2,
MCEE, MCFD2, MCL1, MCM3AP, MCM4, MCMBP, MCOLN2, MCU, MCUR1, MDK, MDM2, MDM4, MDN1, MECP2, MED1, MED10, MED12, MED14, MED15, MED17, MED23, MED6, MED7, MED9, MEGF6,
MEGF9, MEMO1, MESD, MESP2, MET, METAP2, METTL16, METTL25, METTL3, METTL6, METTL9, MEX3A, MFAP2, MFAP3, MFAP5, MFGE8, MFNG, MFSD11, MFSD6, MFSD8, MGAT5, MGLL, MGMT, MGRN1, MGST3,
MIA3, MICAL2, MICAL3, MICU1, MICU3, MIEF1, MIEN1, MIER3, MIF, MIF4GD, MIGA1, MIMS2, MINDY1, MINK1, MINPP1, MIOS, MIR105-1, MIR107, MIR1224, MIR1343, MIR149, MIR181A-1, MIR182, MIR185, MIR195,
MIR210, MIR212, MIR23A, MIR23B, MIR320, MIR326, MIR338, MIR342, MIR370, MIR383, MIR503, MIR574, MIR7-2, MIR874, MIR935, MIS18BP1, MITF, MKKS, MKNK1, MLH1, MLLT10, MLLT3, MLXIP, MMP14, MMP15,
MMP16, MMP23, MMRN1, MMS19, MMS22L, MMUT, MNAT1, MOB1B, MOCS1, MOK, MON2, MORC2, MORC3, MORN2, MORN4, MOSPD1, MOSPD2, MOSPD3, MOV10, MPC2, MPDU1, MPDZ, MPHOSPH9, MPLKIP, MPP7,
MPPE1, MRC1, MRC2, MRE11, MROH1, MRPL10, MRPL13, MRPL14, MRPL18, MRPL19, MRPL20, MRPL3, MRPL38, MRPL39, MRPL43, MRPL45, MRPL46, MRPL47, MRPL48, MRPL49, MRPL52, MRPL53, MRPS15, MRPS17, MRPS18A,
MRPS2, MRPS22, MRPS24, MRPS26, MRPS31, MRPS6, MRRF, MRTFA, MRTFB, MSANTD2, MSH4, MSI2, MSL2, MSMO1, MST1R, MTA3, MTARC1, MTARC2, MTCH1, MTCP1, MTERF3, MTF2, MTFR1L, MTHFD1, MTHFD1L,
MTHFD2, MTHFD2L, MTHFR, MTHFSD, MTMR1, MTMR10, MTMR14, MTMR2, MTMR3, MTMR7, MTMR9, MTO1, MTR, MTREX, MTSS1, MTSS2, MTUS1, MUC20, MX1, MX2, MXD1, MXD4, MXI1, MYBBP1A, MYBL1,
MYBL2, MYC, MYCBP2, MYD88, MYEF2, MYH1, MYLIP, MYLK, MYNN, MYO10, MYO1B, MYO1D, MYO1E, MYO5A, MYO5B, MYO5C, MYO6, MYO9A, MYSM1, N4BP1, N4BP2, NAA10, NAA15, NAA25, NAA30,
NAA35, NAA50, NAA60, NAAA, NAALADL2, NAB2, NABP1, NABP2, NACC1, NAGA, NAGK, NAMPT, NANOG, NAPA, NAPG, NARS1, NASP, NAV1, NAV3, NBEAL1, NBEAL2, NBL1, NBN, NCAM1, NCAPD2,
NCAPG2, NCBP1, NCBP2, NCBP3, NCEH1, NCK1, NCKAP5L, NCL, NCOA2, NCOA3, NCOA4, NCOA5, NCOR2, NCS1, NCSTN, NDEL1, NDFIP1, NDRG1, NDST2, NDUFA3, NDUFA8, NDUFA9, NDUFAB1, NDUFB1, NDUFB2,
NDUFB4, NDUFB5, NDUFB6, NDUFB9, NDUFS2, NDUFS5, NDUFS6, NDUFS7, NECAP2, NECTIN3, NEDD1, NEDD4L, NEDD8, NEDD9, NEFL, NEGR1, NEK4, NEK7, NEK9, NELFB, NELFE, NELL2, NEMF, NEMP2, NENF,
NES, NEURL1, NFASC, NFATC2, NFKB1, NFKBIA, NFKBIL1, NFKBIZ, NFS1, NFX1, NFXL1, NFYB, NFYC, NGEF, NGLY1, NHEJ1, NHERF1, NHERF2, NHLRC2, NHS, NHSL1, NIBAN1, NIBAN2, NID2, NIF3L1,
NIFK, NIN, NIPAL1, NIPBL, NIPSNAP1, NIPSNAP3A, NIT1, NIT2, NKAPD1, NKRF, NKTR, NKX3-1, NLGN1, NLK, NLRC5, NLRP12, NMD3, NME4, NME6, NME7, NMNAT2, NMT1, NNAT, NNT, NOC3L,
NOL11, NOL12, NOL3, NOL4L, NOM1, NONO, NOP10, NOP53, NOTCH4, NOVA1, NOVA2, NPAS2, NPEPL1, NPEPPS, NPL, NPPC, NPR1, NPR2, NPRL3, NPTX1, NQO2, NR1D2, NR1H2, NR1I2, NR2C1,
NR2C2, NR2F1, NR4A1, NR4A3, NRBP1, NRCAM, NRDC, NREP, NRF1, NRIP1, NRM, NRROS, NRSN2, NSD2, NSDHL, NSF, NSFL1C, NSL1, NSUN2, NSUN4, NT5C2, NT5DC1, NTAN1, NTAQ1, NTN1,
NUAK1, NUBP1, NUCB1, NUDCD1, NUDT21, NUDT4, NUDT7, NUMA1, NUP133, NUP153, NUP155, NUP205, NUP210, NUP214, NUP50, NUP54, NUP62, NUP85, NUP98, NUS1, NUTF2, NXF1, NXN, NXT2, OAF,
OAS1, OAT, OBI1, OBSL1, OCRL, ODR4, OFD1, OGDH, OGFOD1, OGFOD2, OGFOD3, OGFRL1, OGT, OLFM1, OLFML2A, OLFML3, OMD, OPHN1, OPTN, OR13G1, OR51E1, ORAI3, ORC3, ORC4, ORC5,
ORMDL1, ORMDL2, ORMDL3, OSBPL3, OSBPL6, OSCAR, OSMR, OSR2, OSTC, OSTF1, OSTM1, OTUD4, OTULINL, OXR1, OXSM, OXSR1, P2RX5, P2RY12, P3H1, P3H2, P4HA1, P4HA2, P4HA3, PA2G4, PABIR2
